# thick pulmonary interalveolar septum

Organism: Mus musculus (genes given as human orthologs)
Source: Harmonizome dataset MPO Gene-Phenotype Associations
Set type: phenotype
Association: gene-phenotype associations from phenotyping studies of knockout mice
Measurement: association by various assays depending on phenotype

increased width of the tissue intervening between two adjacent pulmonary alveoli, which consists of the basement membranes of alveolar-lining epithelium (mostly type I pneumocytes) and capillary endothelium (Mammalian Phenotype Ontology, MP_0001179)

Genes (35):
HCK EPAS1 PDPN ROBO1 TRPS1 CTSK SLC27A4 ABCA12 SFTPD CAV1 NPC1 NR3C1 NDST1 ADRA2B HAT1 KDM6B ABCA3 DUSP1 TIE1 VEGFA PKDCC KRAS EGFR FBN1 NPC2
B4GALT1 TMEM38B SGPL1 CRH ERRFI1 NOS3 HOXA5 MAPK8IP3 CAV2 MAN1A2

Link: http://www.informatics.jax.org/searches/Phat.cgi?id=MP:0001179
